mln4924
Homo sapiens, Harmonizome dataset GeneRIF Biological Term Annotations

Set type: biological term
Association: gene-biological term associations from literature-supported statements describing functions of genes
Measurement: association by literature curation

Genes (7):
BRCA1, BRCA2, DTL, NEWENTRY, ATR, WEE1, CDC6
